SW1463
Homo sapiens, Harmonizome dataset DepMap CRISPR Gene Dependency

Link: https://depmap.org/portal/cell_line/ACH-000470
Set type: cell line
Association: gene-cell line associations by sensitivity of cell line to gene knockdown
Measurement: relative cell proliferation

Genes (784):
SLC10A2 SLAIN1 CCN5 PLXNA3 DMTF1 CLDN10 CMBL OXGR1 MROH1 OLFM4 LENG9 KLK13 SNX4 CDKN1A MATN2 GGCT RMC1 LOXHD1 FAM161B GABRB2 TULP3 OR52N5 AP2A2 SNX29 SLC2A6
MCM8 CTSE SCHIP1 DGLUCY CFAP91 IFNB1 BBS7 PARP10 RNF13 ZNF333 PAGE4 KIAA1191 BLOC1S2 NTNG2 SLC45A1 TNIP2 CDA TSPYL2 TMEM177 HIVEP2 RHOXF2 GDI2 QRICH2 RTP1 HPRT1
EGR1 ABHD1 BCAS4 ABLIM2 CLIC1 BLTP1 ADGRA3 FNDC11 KIR2DL4 DDI2 RIPOR2 C2CD2 OR10H4 TNXB HCK FERMT1 OR1J1 ZNF133 TMEM132B KRT27 ADRA2A SASH1 VWA8 NCOA5 ERICH4
ZNF76 ADRA2C RILPL2 SYNE4 PHYH ZNF835 CACNA2D4 CDK2AP1 APOBEC1 SIPA1L1 TMPRSS12 MOBP PPP2R5E CCDC32 KCNE5 SQLE CSPP1 UQCC4 ST8SIA5 MAGEA4 APOLD1 SLC11A2 BORCS6 BPIFB3 PLIN2
MAP3K7CL HLA-E DDX19B IRAK1 TSPAN16 ZNF608 IFT46 PLA2G2A WDR5B DNAJC21 MZB1 ZNF789 XIRP1 GAPVD1 OR7A5 AAGAB MNT HAVCR1 TSPAN17 PSORS1C1 PRKAB1 KHDC1 KCNG1 KCNK4 TM6SF2
CRABP1 MAST3 BBS9 HAGHL PGAM4 TMEM54 VAC14 OR51F2 XPNPEP1 PMEPA1 TRAPPC9 SLC16A5 FBXL14 TIAM2 SMPDL3B OR4C15 EXOG ZNF674 GRTP1 ZNF384 PTCRA SLURP1 MCRIP2 TAX1BP1 OR6T1
ZNF80 OR52N1 JMJD8 SIX2 DAAM2 MXI1 SNAI1 UBXN11 SIGLEC9 TTC21A GRK3 DVL3 SLC22A11 ZBTB1 TMEM35B CD300E IFI27L1 CIZ1 FTSJ1 ZFYVE19 PCDHB11 BDH2 FAM8A1 ASPG YIPF2
BEND2 PSME4 TGM3 IGFL4 PRKAR2B LAG3 RHO ACOX1 ZNF445 PRKCI SOX18 GNE BTBD8 TRAK1 FAM120C ADPRH KRT4 OR52B2 SLC9B2 EPB41L3 MAVS RELL1 AOC3 MAP2K7 SLITRK6
SLC2A13 TMEM120B SRRM4 PLA2G2D ZCCHC14 RASAL3 TTC39C BORCS5 FCRLA ERG28 COL4A1 JOSD2 AWAT2 KRTAP3-3 FBXO7 TSNARE1 ZNF124 IL16 ZBTB40 TCF7L2 PABPC1L GRPR SPTBN5 RASGRF2 CSRP2
ZMAT3 SH3BP5 ZNF17 EXOC7 ACTC1 OR2B11 PLAU MAP3K7 SAGE1 ASCC2 FOXH1 TMEM86B ALKBH6 SNX19 CDHR2 F2RL3 HSD17B3 ZNF510 C1QA ZNF836 DST EPHA7 FCRL1 RIPOR3 PRRC2C
DPP10 ANKRD6 PLAGL1 TMEM276 GPR180 LTK MFAP5 KLF6 MARCO CCDC138 RCC2 MACO1 PAEP GNGT2 KRTAP10-2 KLF7 EEPD1 HSPB7 RILPL1 DNAJB12 MRI1 C3AR1 GGA3 FNDC9 TDRD12
UBR3 PAGE1 L3HYPDH OR10H2 PDE6G USF2 KRT82 TM9SF4 BTBD9 CAPN9 POLQ NAP1L3 SNRK AIF1 ERP27 NALF1 CABP1 DLL4 PGAM2 PTX4 LTC4S TRPV5 WNT9A KIF2B DNAJC14
PTGS1 CTNNB1 PHACTR2 CEBPB NOXRED1 GPC3 SPSB4 CSTA MIF4GD MOG IMPA2 POFUT3 ZNF559 ZNF541 USP15 N4BP3 DUSP23 SEPTIN2 DZIP1 HMHB1 FAT4 FAM131C GPSM3 RAB42 SLC18A2
GSTO2 GDF3 CARNS1 CALU LAMA3 PLA2G5 BRK1 CLYBL FN3K SYT17 GFRA3 CR1L ITGA11 CDK8 TAS1R1 ATP7B PARD6B ARL10 RCBTB1 PSG9 APOC2 SEC24D CLTCL1 SIGLEC1 METTL22
GLRX PRDM2 DYNC1LI1 LRRC25 HTR7 ZBTB2 CACNA1E OR1D5 EHBP1L1 KIF26A FGD5 DRC8 PRMT7 GPRIN1 SPO11 CYB5D2 SMLR1 PLA2G1B BST2 SPINT1 ZNF679 HOXB3 SLC25A35 KCTD19 GPR146
IFNA21 SH3BP2 ARL13B LIN37 XG FADS3 ZP1 ATG9A LRRC43 CCDC34 NPBWR2 SLC33A2 TTBK2 CNOT4 TRERF1 CX3CR1 PRNP CXXC5 PLEKHO2 CRIP3 SIDT1 PEX39 PCDH7 XKR6 PLCB2
TRPC5 OR2M4 SYNDIG1 SLC2A7 USP20 ZNF682 FAM76A CDC25B SCIMP VPS37B GPR137 FOXM1 TMEM59L GPS2 NEUROD4 OTOP2 PNLIPRP1 FSTL1 TSPYL6 PPP4R4 DACT3 AMBP OGFOD3 RTN1 ZNF438
SLC52A1 PADI3 PITPNC1 GALT HRG OXLD1 OR2M5 RASL10A ADD1 DGKZ BRD7 SFRP2 MGAT2 NKIRAS2 PARP9 TNFRSF21 SEMA6A MYL6B CHGB PLEKHN1 ZNF300 PMM1 KRT2 SMIM5 EHF
KLHL22 SLC66A3 GPR32 RAB13 GRM2 ANO7 IFT27 PJA1 TKTL1 PAK6 ZNF443 UBL4A TSHR SSR4 CNPPD1 NEUROG3 KRTCAP2 KDF1 SLC60A2 DLG3 NIBAN1 DAPP1 CLCN3 GP2 CREBRF
MAPRE1 CALD1 PWWP3A PER3 KIF27 XYLB CIMIP7 FADD KAZN SYTL3 GUCY2F BLVRB ZBTB3 DRD1 COMMD1 COL1A2 TM7SF3 GP1BB PLB1 ADGRL1 RRBP1 HYAL3 PDLIM4 PALLD ITGA2B
CCDC183 SLC34A1 CISD3 UBASH3B ZBTB25 DUSP12 IGDCC3 BGN POMGNT2 LPAR6 ATAD3A ERV3-1 CELF3 PEX16 CRLF3 TNFSF13B HMCES AVP BRINP2 MS4A15 OCLN OR6N2 KLF11 APOB BMF
SLC7A10 XTBD1 CDK5 EGFL8 PSD4 ADCY8 ROBO3 TEKT3 WRAP53 TMC8 RNF186 IL12RB1 MMP21 CASS4 SOX9 PHLDA2 STARD8 NKAIN1 TAT GPC6 SRSF9 LMBR1L OGA SHH ACADS
IPO5 NTAN1 TRAM1L1 OR6B1 ZNF652 UBR7 TRPV6 PGM2L1 TREML4 TVP23A FOXK2 ACRBP RUFY1 ZNF383 PTGDR2 FAM20C TANC1 WBP1L ZFP1 KRTAP26-1 MINK1 CASQ1 PRADC1 TATDN3 EVX1
ITGAE REEP2 LYPD6 ELF2 IFITM2 OR4D10 ABCD4 ZFP41 IRGM MYO18B TRDMT1 UCP3 OR1E2 BRI3BP PSMD10 OR7C2 HSP90AA1 IL23A ISOC1 TMEM52B GLTP ZNF284 SPATS2L PDCD6 OTOG
FEV ASIC4 FBXL22 GLIS1 NICN1 TAL2 ITPA OR4C13 GRIN3A TBC1D10C LGALS9B MAP3K12 SREBF2 CYBC1 NOSIP PEX19 CCSER2 NPC1 CLBA1 TARBP1 SLC25A28 ZDHHC6 SPATC1L CHI3L2 FOXN1
MEI1 GDE1 KCNN3 CASTOR1 SEC14L2 TPM2 SLC23A1 HFE DESI1 PEX6 CD72 MYRIP FATE1 RGS16 UGGT2 DNER SEMA5A MANSC1 CSDC2 PROZ TYW2 ATG16L1 TMPRSS11D APOM OR10W1
GXYLT2 ZNF625 KRTAP5-10 GABRP TMEM278 EPS8L2 CLEC4C PTAFR SOX10 VSIR GATA5 FANCD2OS RMDN3 PITPNM3 PACS2 MCF2L SLC24A1 LRATD2 CRYBB3 FBXO16 SPACA7 HTR6 NIPAL2 PHKG1 NCOA4
PYCR1 APCDD1L MIXL1 MYZAP UCK1 MCEE ZNF638 EMID1 CEP131 NEXMIF ATXN3 ATP6V0A4 KRTAP13-4 PTGIR GABRD UNC13D GAL SLC6A7 FAM162A ADARB1 PTGES3 MYCT1 HCAR1 LIN54 TMEM239
KRT74 ATP5MC2 NRG2 OR6C2 TMEM174 BTBD16 ANKFY1 OR56B1 KIAA0825 GRIK4 FERMT3 DMAC2L OMP CDCA3 LHFPL2 GRM6 SMDT1 ACD GCHFR MTSS1 GPR142 CFAP61 CNKSR3 UHRF2 SYDE1
LRRFIP1 CCDC70 BRCC3 SPATA19 TNIP1 CLSTN1 DNAJB14 SLC9D1 ZDHHC19 SEMA6C ADCYAP1 TTC36 YY1AP1 KRT84 IFNA14 PMM2 OR13A1 CRYBA4 DPY19L4 FAM9C CRISP2 CABIN1 EML5 RADIL ATXN7L3
KRTAP17-1 SLC6A17 RETREG3 IL13 KLHL3 OR10Z1 ZNF69 LMTK1 ARL3 FIG4 PRPS2 ZNF701 CD2 LANCL3 KRABD5 RPUSD2 MMP1 LECT2 SUN3 HDGF CCDC137 IGHMBP2 CUZD1 NUDT22 RPS6KL1
ERMARD PPP6R3 OR2C1 CRYBG1 NME9 ZRANB3 KCTD15 MIX23 FXR1
